# WAGR syndrome

Organism: Rattus norvegicus
Source: Alliance of Genome Resources disease annotations
Evidence codes: IEA electronic annotation

A chromosomal deletion syndrome that is a nephroblastoma that results in a rare genetic syndrome in which affected children are predisposed to develop Wilms tumor, Aniridia (absence of the colored part of the eye, the iris), genitourinary anomalies, and mental retardation. The condition results from a deletion on chromosome 11 resulting in the loss of several genes. As such, it is one of the best studied examples of a condition caused by loss of neighbouring (contiguous) genes.

Associated genes (1):
- Pax6 (paired box 6): implicated via orthology, IEA based on Pax6 (Mmu)

Identifier: DOID:14515
Synonyms: 11p partial monosomy syndrome; Chromosome 11p13 Deletion Syndrome; WAGR; WAGR Complex; WAGR complices; WAGR Contiguous Gene Syndrome
Parent terms: is a intellectual disability; is a aniridia; is a nephroblastoma; is a 46, XY Disorders of Sex Development; is a Chromosome 11p Deletion Syndrome; is a Hereditary Neoplastic Syndromes
